GO term: protein linear polyubiquitination
Species: Macaca mulatta
Database: Gene Ontology annotations
Description: A protein ubiquitination process in which a linear polymer of ubiquitin, formed by the amino-terminal methionine (M1) of one ubiquitin molecule and by the carboxy-terminal glycine (G76) of the next, is added to a protein.
Identifier: GO:0097039
Parent terms: is a protein polyubiquitination
Aspect: biological process
Evidence codes: IBA biological aspect of ancestor; IEA electronic annotation

Genes annotated directly (3):
- SHARPIN (SHANK associated RH domain interactor): involved in, IEA
- RBCK1 (RANBP2-type and C3HC4-type zinc finger containing 1): involved in, IEA
- RNF31 (ring finger protein 31): involved in, IEA; IBA
